Organism: Gallus gallus
Source: Gene Ontology annotations
Aspect: molecular function
Evidence codes: IBA biological aspect of ancestor; IEA electronic annotation

Genes annotated directly (2):
- FXYD6 (FXYD domain containing ion transport regulator 6): enables, IBA
- FGF12 (fibroblast growth factor 12): enables, IBA

Genes annotated directly: enables, IEA (8):
- CAV3 (caveolin 3)
- GPD1L (glycerol-3-phosphate dehydrogenase 1 like)
- PTPN3 (protein tyrosine phosphatase, non-receptor type 3)
- SCN1B
- SCN3B
- TMEM168 (transmembrane protein 168)
- TMPRSS3 (transmembrane serine protease 3)
- YWHAH (tyrosine 3-monooxygenase/tryptophan 5-monooxygenase activation protein eta)

Genes annotated directly: enables, IBA; IEA (4):
A0A8V1A1B4, FGF13, SCN4B, SNTA1

Further genes annotated to more specific terms (4):
NEDD4, PCSK9, COMMD1, NEDD4L

GO term: sodium channel regulator activity
Binds to and modulates the activity of a sodium channel.
Identifier: GO:0017080
Parent terms: is a ion channel regulator activity
Child terms with annotated genes: sodium channel inhibitor activity (4)
